# TG(22:5(7Z,10Z,13Z,16Z,19Z)/20:2n6/22:6(4Z,7Z,10Z,13Z,16Z,19Z))

Organism: Homo sapiens
Source: Harmonizome dataset HMDB Metabolites of Enzymes
Set type: metabolite
Association: protein-metabolite associations by manual literature curation
Measurement: association by literature curation

Genes (34):
APOA4 MOGAT3 APOB MOGAT1 CEL APOC3 CETP MTTP MOGAT2 P4HB PNLIPRP2 LIPE LIPF PLB1 PNPLA4 SLC27A1 CD36 DGAT1 MGLL APOE LPL APOA1 CES1 PNPLA3 CPT2
PNLIP DGAT2 CPT1B LIPG PNLIPRP1 LIPC APOA5 LIPA CPT1A

Link: http://www.hmdb.ca/metabolites/HMDB55856
